# PMC7505550-mmc3.xlsx-Sars72h Vs Mock Up-Unnamed 0

Organism: Homo sapiens
Source: Enrichr library Rummagene signatures
Set type: gene sets mined from supplementary tables of open-access papers
Resource: https://rummagene.com/

Labelled up (1620):
A2M, AADAT, AAGAB, ABCA1, ABCA12, ABCC5, ABCE1, ABCF2, ABCF2-H2BK1, ABHD2, ABL2, ACAT2, ACLY, ACOT7, ACOT9, ACOX2, ACSL1, ACTA2, ACTB, ACTG1, ACTG2, ACTN1, ACTN4, ACTR1A, ACTR2,
ACTR3, ACVR1, ADAM12, ADAM19, ADAM28, ADAM9, ADAMTS1, ADAMTS5, ADARB1, ADAT1, ADGRG1, ADGRL3, ADSL, ADTRP, AEN, AFP, AGPS, AHNAK, AHNAK2, AHR, AIF1L, AJUBA, AKAP12, AKAP6, AKIRIN1,
AKR1B1, ALCAM, ALDH1B1, ALKAL1, ALOX5AP, ALPK1, ALPK2, ALS2, AMD1, AMMECR1, AMMECR1L, AMOTL1, AMOTL2, AMTN, ANAPC7, ANKRD1, ANKRD13A, ANKRD33B, ANKRD45, ANLN, ANO4, ANO6, ANTXR2, ANXA1, ANXA13,
ANXA2, ANXA2P2, ANXA3, ANXA5, AOAH, AOPEP, AOX1, AP1M2, AP1S3, AP2B1, AP2M1, AP3M1, APBA1, APC, APEX1, APOBEC3B, APOBEC3D, APOBEC3F, APOBEC3G, APOBEC3H, APOOL, APTX, ARAP2, AREL1, ARF6,
ARHGAP10, ARHGAP26, ARHGDIB, ARHGEF3, ARHGEF40, ARID5B, ARL14, ARL15, ARL4A, ARMC9, ARNT2, ARPC2, ARPC3, ARPC4, ARPC5, ARSJ, ASB15, ASCC3, ASPN, ATF3, ATG4A, ATIC, ATL3, ATP2B1, ATP6V0A2,
ATP6V0A4, ATP6V0D2, ATP6V1C1, ATP8B1, ATP9A, AXL, AZIN1, B4GALT5, B4GALT6, BAALC, BABAM2, BACH2, BAZ1A, BBOX1, BCAR3, BCL11A, BCO1, BFAR, BFSP1, BGN, BICD2, BIRC3, BLM, BLOC1S2, BMAL2,
BMP5, BMS1, BNC2, BOLA3, BPGM, BRIP1, BTBD10, BTG3, BUD23, BZW1, C2CD3, C2CD4A, C9, CA12, CAB39, CADPS, CALB1, CALB2, CALCA, CALD1, CALM2, CALU, CAMK2N1, CAMKK2, CAP1,
CAP2, CAPN2, CAPZA1, CAPZB, CARS1, CASP3, CASP8, CAV1, CAV2, CAVIN1, CBX1, CCDC149, CCDC6, CCDC80, CCDC85C, CCDC90B, CCKAR, CCL2, CCL20, CCL7, CCN1, CCN2, CCNE2, CCT2, CCT5,
CCT6A, CCT7, CCT8, CD24, CD274, CD44, CD59, CD68, CD83, CDC123, CDC42, CDC42EP3, CDC50A, CDC6, CDC7, CDCP1, CDH10, CDH13, CDH18, CDH2, CDH6, CDK2, CDK7, CDKN1A, CDKN2A,
CDKN2B, CDKN3, CDR2L, CEACAM1, CEACAM5, CEACAM6, CEACAM7, CEBPZOS, CENPI, CENPK, CENPN, CENPU, CEP55, CFB, CFI, CFL1, CHAC2, CHAF1B, CHEK1, CHMP1B, CHN1, CHODL, CHST3, CHSY3, CIAPIN1,
CKAP4, CLCF1, CLDN4, CLDN6, CLIC4, CLPTM1L, CMC2, CMKLR1, CMSS1, CNDP2, CNEP1R1, CNGA3, CNIH4, CNN2, CNTN2, CNTNAP2, COL11A1, COL17A1, COL1A1, COL26A1, COL3A1, COL4A1, COL4A2, COL4A6, COL5A1,
COL5A2, COL8A1, COPS4, COPS5, COPS6, COQ10B, CORO1C, CORO2A, CORO2B, COTL1, CPA4, CPEB2, CPPED1, CPSF2, CPSF3, CRABP2, CRACD, CREB3, CREB3L1, CREB5, CREM, CRIM1, CRISPLD1, CRLF1, CSRNP1,
CSRP1, CST6, CTHRC1, CTPS1, CTSL, CTSS, CTSV, CTTN, CTTNBP2NL, CUL2, CWC27, CXCL12, CXCL14, CXCL5, CXCL6, CXXC5, CYLD, CYP1B1, CYP51A1, DACT1, DAPP1, DBNDD1, DCAF12, DCAF13, DCBLD2,
DCHS2, DCLK1, DCTPP1, DCUN1D3, DDAH1, DDIAS, DDIT4L, DDX21, DDX47, DDX52, DENND2B, DERL2, DFFA, DGKA, DGKI, DHCR24, DHX29, DHX8, DIO2, DKC1, DKK1, DKK2, DLG1, DLG5, DMRTA1,
DNAJA1, DNAJB1, DNAJC8, DNTTIP2, DOCK1, DOCK2, DOP1B, DPP3, DPYD, DPYSL3, DRAM1, DSC2, DSEL, DSP, DST, DSTN, DTL, DUSP1, DUSP10, DUSP11, DUSP3, DUSP4, DUSP5, DUSP6, DYNC1I2,
DYNLT1, DYNLT3, E2F3, E2F7, EBNA1BP2, ECD, ECSCR, EDARADD, EDEM2, EDIL3, EDN1, EDN2, EDNRA, EEF1E1, EFCAB5, EFEMP1, EFNA1, EFNB2, EGR1, EGR3, EHBP1, EHD1, EHD4, EHF, EIF2B3,
EIF2S1, EIF3I, EIF3J, EIF4E2, EIF4EBP2, EIF4G1, EIF4G2, EIF6, ELK3, ELL2, ELMO1, ELOC, ELOVL1, ELOVL5, EMC1, EMC7, EMG1, EML1, EMP1, ENAH, ENC1, ENO1, ENTPD7, EOGT, EPB41L2,
EPHA2, EPHA7, EPHB2, EPPK1, EPS8, ERBB3, ERBIN, ERCC8, ERGIC1, ERGIC2, ERI1, ERRFI1, ESYT1, ETF1, ETS1, ETV1, ETV3, ETV4, ETV5, ETV6, EVA1A, EXO1, EXOSC2, EXOSC9, EXT1,
F11R, F2R, F2RL1, F2RL2, FAH, FAM114A1, FAM221A, FAM91A1, FANCC, FANCI, FARP1, FARSB, FAS, FASTKD2, FAT3, FBLIM1, FBLN2, FBLN5, FBN2, FBXL2, FBXO32, FBXO38, FDPS, FEM1C, FEN1,
FERMT2, FEZ2, FGF1, FGF5, FGFBP3, FGFR1, FGGY, FHL1, FHL2, FILIP1L, FJX1, FKBP3, FLAD1, FLNA, FLNB, FLVCR1, FMN2, FMNL3, FN1, FNBP1L, FNDC3A, FNDC3B, FOS, FOSL2, FOXP1,
FRG1, FRMD6, FRYL, FST, FSTL1, FSTL5, FTSJ3, FURIN, FYTTD1, FZD6, G3BP2, GABRA2, GABRA5, GABRB3, GAD1, GADD45A, GADD45B, GALNT17, GALNT7, GAP43, GARIN1B, GARRE1, GART, GASK1B, GATC,
GBA1, GBE1, GBP1, GBP2, GBP3, GCH1, GCNT1, GCNT3, GCSAM, GDF15, GEM, GFM2, GFOD2, GFRA1, GFUS, GGCT, GGCX, GINS1, GINS2, GINS4, GJC1, GLI2, GLIPR1, GLIPR2, GLIS3,
GLMP, GLRX, GLRX3, GMFB, GMNC, GNAI2, GNB1, GNG12, GNG5, GNG5B, GNL2, GNL3, GNL3L, GNPNAT1, GNPTAB, GPAM, GPATCH4, GPN1, GPR161, GPR176, GPR37, GPR87, GREM1, GRIA1, GRPR,
GSDME, GSPT1, GSS, GSTA1, GSTA2, GSTA3, GSTA5, GTF2A2, GTF2E1, GTF2E2, GTF2F2, GTF2H1, GTF2H3, GTF3C4, GTF3C6, GTPBP4, GUCY1A1, H2AZ1, H2AZ2, HACD1, HARS1, HAS2, HAUS2, HBEGF, HCN1,
HDAC2, HDAC7, HDAC9, HDX, HEATR1, HEATR5A, HECW2, HELLS, HEPH, HERC3, HES1, HGF, HIF1A, HIGD1A, HIKESHI, HIPK2, HIVEP1, HIVEP2, HIVEP3, HJURP, HKDC1, HMGA1, HMGA2, HMGB3, HMGCS1,
HNRNPAB, HNRNPM, HPRT1, HPS5, HS3ST3A1, HS3ST3B1, HSD17B2, HSD17B3, HTR2A, HUS1, IARS1, IBTK, ICAM1, ICE2, IDS, IER3, IER5, IFITM1, IFITM2, IFITM3, IFNAR1, IGF2BP1, IGF2BP3, IGFBP3, IGSF9B,
IKBIP, IL11, IL12RB2, IL13RA1, IL17RD, IL18, IL1A, IL1RAP, IL1RAPL1, IL22, IL4R, ILF2, INA, INHBA, INPP5A, INPP5D, INPP5F, INSYN2B, INTS12, INTS13, IPO5, IPO7, IQGAP1, IRF1, IRF2BPL,
IRF9, IRGQ, IRS1, ITGA2, ITGA3, ITGA5, ITGAE, ITGAV, ITGB1, ITGB3, ITGB6, ITK, ITPR2, ITPR3, ITSN1, JAG1, JAKMIP2, JOSD1, JPT1, JUN, KANK2, KARS1, KBTBD8, KCMF1, KCND2,
KCNJ15, KCNN4, KCNQ5, KCTD4, KDELR3, KHDRBS3, KIAA1217, KIF3C, KIF5C, KIRREL1, KLF10, KLF3, KLF5, KLF6, KLF7, KLHDC8A, KLHL1, KLHL20, KLHL4, KLHL5, KNOP1, KPNA2, KPNA4, KRAS, KRT18,
KRT7, KRT8, KRT80, L3HYPDH, LACTB, LAMA3, LAMC1, LAMC2, LAPTM4B, LASP1, LATS2, LBR, LCTL, LDLR, LDLRAD4, LEMD1, LETM2, LGALS3, LGI1, LGR4, LHFPL3, LIF, LIMA1, LIMK2, LIPG,
LITAF, LLPH, LMCD1, LMNA, LMO7, LNX1, LOX, LOXL1, LOXL2, LPP, LRATD2, LRRC15, LRRC2, LRRC20, LRRC59, LRRC8A, LRRC8B, LRRC8E, LRRFIP1, LRRN1, LSAMP, LSM1, LTBP2, LTV1, LUZP1,
LZTS1, MACF1, MACROH2A1, MAFF, MAGOHB, MAK16, MAMDC2, MAML2, MAMLD1, MAN2A1, MAP1B, MAP2, MAP2K4, MAP3K7CL, MAP4K4, MAP7D1, MAP7D3, MAPK1IP1L, MAPRE1, MARCKS, MARCKSL1, MB21D2, MBNL2, MBP, MBTPS2,
MCL1, MCM10, MCUB, MDM2, ME2, MED18, MED21, MEI4, MELK, MET, METTL1, METTL5, MEX3A, MFAP4, MFAP5, MFGE8, MFHAS1, MGST1, MID1, MINAR1, MITD1, MLLT11, MMADHC, MME, MMP1,
MMP24, MMP7, MNAT1, MNDA, MPHOSPH6, MPP4, MRAS, MRPL1, MRPL13, MRPL24, MRPL39, MRPL42, MRPL51, MRPS10, MRPS23, MRTO4, MSANTD3, MSH3, MSN, MSRB3, MTAP, MTCH2, MTHFD1, MTHFD1L, MTREX,
MYH9, MYL10, MYL12A, MYL12B, MYL6, MYLK, MYO1E, MYO3B, MYO5B, MYOF, MYOM1, MYPN, NABP1, NAV1, NCALD, NCBP2, NCBP2L, NCEH1, NCOA7, NCS1, NDFIP2, NDUFA12, NDUFAF2, NDUFS5, NEBL,
NECTIN2, NEDD1, NEDD4, NEDD9, NELL1, NES, NFASC, NFIB, NFKBIZ, NHP2, NIFK, NIN, NINJ2, NIP7, NIPAL2, NIPSNAP3A, NIPSNAP3B, NKX3-1, NLK, NLN, NME1, NME7, NMT2, NOC3L, NOL10,
NOL11, NOL4, NOL6, NOLC1, NOMO1, NOMO2, NOMO3, NOP16, NOP2, NOP56, NOP58, NOTCH3, NOX4, NPC1, NPPB, NPTXR, NPVF, NR2C2AP, NRAS, NRCAM, NRIP1, NRIP3, NRP1, NRP2, NSA2,
NT5DC3, NT5E, NTF3, NTM, NTMT1, NTN1, NTRK3, NUAK1, NUAK2, NUB1, NUDCD1, NUDT15, NUP107, NUP85, NUP88, NUP93, NUTF2, NXPE3, OBI1, OCIAD2, ODAM, ODAPH, OLA1, OLFML2A, OLFML3,
ONECUT2, OPRK1, ORAI2, ORC1, ORMDL2, OSMR, OTUD6B, OXCT1, OXSR1, OXTR, P3H2, P4HA2, PA2G4, PABPC5, PACC1, PAFAH1B2, PAK1IP1, PAK2, PALLD, PALM2AKAP2, PAM, PANX1, PAPSS1, PARD3, PARD6G,
PARP1, PARP4, PARPBP, PARVA, PAWR, PCBP1, PCDH11X, PCDH11Y, PCDH19, PCDH7, PCLAF, PCNX2, PCSK1, PCSK7, PCYT1A, PDCD10, PDCD11, PDCL3, PDE1A, PDE4B, PDGFB, PDGFC, PDIA6, PDLIM1, PDLIM3,
PDLIM7, PDP1, PDXK, PDZD8, PEG10, PELI2, PFDN1, PFKFB3, PFN1, PGD, PGM2L1, PHACTR4, PHF20, PHLDA1, PHLDA3, PHLDB2, PICALM, PIK3CD, PIK3R3, PIP4K2A, PIPOX, PITPNB, PLA2R1, PLAU, PLAUR,
PLCD4, PLEKHG1, PLIN3, PLK2, PLPP5, PLS1, PLS3, PLXNA4, PLXND1, PMAIP1, PMCH, PMCHL1, PMCHL2, PMEPA1, PNO1, PNP, PNPT1, PODXL, POLB, POLR1B, POLR1F, POLR1G, POLR2B, POLR2F, POLR3C,
POMP, POP5, POSTN, POU2F3, PPA1, PPFIA2, PPFIBP1, PPHLN1, PPIB, PPIL1, PPIL4, PPME1, PPP1R11, PPP1R12A, PPP1R14C, PPP1R3B, PPP2CA, PPP2R1B, PPP3CA, PPP4R1, PRICKLE2, PRKACB, PROCR, PRORP, PRPS2,
PRSS12, PRSS23, PSG1, PSG3, PSG4, PSG6, PSG7, PSG8, PSG9, PSMA4, PSMA6, PSMA7, PSMB2, PSMB3, PSMB4, PSMB6, PSMC5, PSMD1, PSMD10, PSMD12, PSMD14, PSMD2, PSME2, PSME3, PSTPIP2,
PTAFR, PTCHD4, PTGES, PTGFRN, PTHLH, PTK2, PTK7, PTN, PTP4A1, PTP4A2, PTPRF, PTPRO, PTPRZ1, PTRH2, PTS, PTTG1IP, PTX3, PUM3, PUS7, PVR, PXN, PYGL, PYHIN1, RAB15, RAB31,
RAB32, RAB3GAP1, RABEPK, RAC1, RAD18, RAE1, RAI14, RALA, RALB, RALYL, RAN, RAP2B, RARB, RARS1, RASSF9, RBBP4, RBBP8, RBBP9, RBFOX1, RBFOX2, RBM24, RBM34, RBP1, RBPJ, RBPMS,
RCAN1, RCC2, RDH10, RECQL, REST, REXO2, RFK, RFLNB, RFTN1, RFWD3, RGL1, RGMB, RGS3, RGS4, RGS5, RHOA, RHOB, RHOBTB3, RHOC, RHPN2, RHPN2P1, RIC8A, RIMS1, RIMS2, RIOK1,
RIT1, RNASE1, RNASEH1, RND3, RNF121, RNF181, RNF19A, ROCK2, ROMO1, ROR1, RP2, RPE, RPEL1, RPF1, RPF2, RPL36A, RPP40, RRM2, RRP1B, RSU1, RTN1, RUBCN, RUNX1, RUNX2, RUVBL1,
RWDD2B, RYBP, S100A10, S100A11, S100A13, S100A16, S100A2, S100A4, S100A6, S100B, S1PR2, S1PR5, SAE1, SAMD13, SAMD4A, SAP30BP, SAT1, SBF2, SCARA3, SCFD2, SCIN, SCN1A, SDAD1, SDHAF2, SEC14L2,
SEC61G, SEH1L, SEL1L3, SELE, SEMA3A, SEMA3C, SEPTIN7, SERAC1, SERPINA1, SERPINA3, SERPINA5, SERPINB2, SERPINB6, SERPINB8, SERPINE1, SERTAD4, SET, SETSIP, SF3B3, SF3B6, SFN, SFR1, SFRP4, SFXN3, SGK1,
SGPL1, SH3BGRL3, SH3BP4, SH3PXD2B, SH3RF2, SHC1, SHC4, SHISA2, SHISA5, SHISA9, SHROOM4, SINHCAF, SIPA1L2, SIRAL1, SIRAL2, SIX1, SKAP2, SKIC8, SKIL, SLAIN2, SLC15A1, SLC15A5, SLC16A2, SLC1A2, SLC1A3,
SLC25A17, SLC25A26, SLC25A32, SLC26A7, SLC2A14, SLC2A3, SLC34A2, SLC35B1, SLC35D4, SLC35E1, SLC35F2, SLC35F6, SLC35G1, SLC38A1, SLC38A7, SLC39A10, SLC43A3, SLC44A5, SLC4A7, SLC5A12, SLC6A17, SLC7A1, SLC9A7, SLFN11, SLFN13,
SLIRP, SMAD7, SMARCC1, SMARCD1, SMARCE1, SMC5, SMIM14, SMIM3, SMS, SMURF2, SNAP23, SNRPB, SNRPC, SNRPD1, SNRPF, SNRPG, SNRPGP15, SNX19, SNX6, SOCS2, SOCS3, SOCS6, SOX11, SOX4, SPCS3,
SPDL1, SPHK1, SPOCD1, SPRED3, SPRING1, SPRY2, SPRY4, SPSB1, SPTLC1, SRGAP1, SRGAP2, SRP19, SRPK1, SRPX2, SRSF3, SSB, SSBP1, SSH1, SSH2, SSR3, SSX2IP, ST7, ST8SIA3, ST8SIA6, STAM,
STAMBP, STARD3NL, STAT3, STAU2, STEAP3, STK17B, STK38, STK38L, STMN1, STMN2, STX8, SULF2, SULT1C3, SULT1C4, SUPT16H, SUSD5, SVIL, SYN2, SYNCRIP, SYNJ2, SYTL2, SYTL4, SYTL5, TAC3, TAF1A,
TAF9, TAGLN, TAGLN2, TAGLN3, TALDO1, TANK, TARS1, TBC1D19, TBC1D22B, TBC1D7, TBCB, TBXAS1, TCEAL7, TCEAL9, TCF4, TCF7, TCIM, TDG, TDO2, TEAD1, TEK, TENT4B, TEX10, TFB1M, TFG,
TFPI2, TFRC, TGFB2, TGFB3, TGFBI, TGIF1, TGM2, THADA, THBD, THBS1, THOC3, THOC7, THSD7A, TIGAR, TIMM17A, TIMM23, TIMM23B, TIMM8A, TIMP3, TINF2, TLL2, TM4SF1, TM7SF3, TMC7, TMCC3,
TMED2, TMEM126A, TMEM131L, TMEM138, TMEM144, TMEM158, TMEM165, TMEM200C, TMEM40, TMEM43, TMEM45B, TMEM92, TMOD3, TMSB10, TMSB4X, TMX1, TNC, TNFAIP1, TNFAIP3, TNFAIP6, TNFRSF10A, TNFRSF10B, TNFRSF10C, TNFRSF10D, TNFRSF11B,
TNFRSF12A, TNFRSF9, TNS1, TNS3, TOE1, TOMM22, TOMM5, TOR1AIP1, TOX, TOX3, TP53INP2, TPBG, TPCN1, TPH2, TPM1, TPM3, TPM4, TPMT, TPRG1, TPRKB, TRAK2, TRAM2, TRANK1, TREM1, TRIAP1,
TRIB1, TRIM55, TRIP13, TRIP4, TRMT1, TRMT10C, TRMT6, TRNT1, TRPM8, TSC22D2, TSLIG1, TSLP, TSPAN14, TSPAN5, TSR1, TSTD2, TTC1, TTC27, TTC39C, TTC9, TTF2, TTL, TTPAL, TUBA1A, TUBA1B,
TUBA1C, TUBA4A, TUBB, TUBB3, TUBB6, TUBG1, TUFT1, TULP4, TWF1, TXN, TXNDC9, TXNRD1, UAP1, UBASH3B, UBD, UBE2D1, UBE2J1, UBE2N, UBE2NL, UBE3C, UBE4B, UCHL3, UCK2, UCP2, UEVLD,
UGCG, UGGT1, UHRF1, ULBP1, ULBP2, ULBP3, UMPS, UPP1, UPRT, UQCC1, UQCC2, URB1, UROD, USP7, UTP11, UTP14A, UTP14C, UTP15, UTP20, UTP25, UTP3, UTP4, UXS1, VAMP5, VASH2,
VASP, VBP1, VCAN, VCL, VGLL3, VIM, VMA21, VMP1, VPS35L, VPS41, VTA1, VXN, WARS1, WDHD1, WDR1, WDR12, WDR43, WDR44, WDR46, WDR77, WEE1, WLS, WSB2, WSCD1, WWP1,
WWTR1, XIRP1, XPNPEP1, XPR1, XRCC4, XRCC5, XRCC6, XRN2, YBX3, YIPF1, YWHAB, YWHAE, YWHAH, YWHAQ, YWHAZ, ZBTB2, ZC3H15, ZFP36, ZFP36L2, ZMPSTE24, ZNF136, ZNF207, ZNF217, ZNF266, ZNF267,
ZNF281, ZNF286A, ZNF286B, ZNF35, ZNF426, ZNF486, ZNF506, ZNF561, ZNF562, ZNF679, ZNF697, ZNF722, ZNF735, ZNF804A, ZNRF1, ZNRF3, ZPR1, ZSWIM6, ZWILCH, ZYX

Study: PMC7505550
